microRNA set: voltage-gated potassium channel activity involved in cardiac muscle cell action potential repolarization (GO:0086008)
Species: Homo sapiens
Database: miEAA, GO Annotations indirect mature

microRNAs (134):
- hsa-miR-1-3p
- hsa-miR-106a-5p
- hsa-miR-106b-5p
- hsa-miR-1205
- hsa-miR-1253
- hsa-miR-1275
- hsa-miR-1286
- hsa-miR-1288-3p
- hsa-miR-1304-5p
- hsa-miR-1306-5p
- hsa-miR-133a-3p
- hsa-miR-133b
- hsa-miR-139-5p
- hsa-miR-142-3p
- hsa-miR-1468-3p
- hsa-miR-16-5p
- hsa-miR-17-5p
- hsa-miR-1825
- hsa-miR-186-3p
- hsa-miR-196a-5p
- hsa-miR-196b-5p
- hsa-miR-19a-3p
- hsa-miR-19b-3p
- hsa-miR-203a-3p
- hsa-miR-206
- hsa-miR-20a-5p
- hsa-miR-20b-5p
- hsa-miR-212-3p
- hsa-miR-2392
- hsa-miR-26b-3p
- hsa-miR-28-5p
- hsa-miR-302a-3p
- hsa-miR-302b-3p
- hsa-miR-302c-3p
- hsa-miR-302d-3p
- hsa-miR-302e
- hsa-miR-3139
- hsa-miR-3194-5p
- hsa-miR-328-3p
- hsa-miR-331-5p
- hsa-miR-335-3p
- hsa-miR-335-5p
- hsa-miR-34a-5p
- hsa-miR-3605-5p
- hsa-miR-361-3p
- hsa-miR-3646
- hsa-miR-372-3p
- hsa-miR-373-3p
- hsa-miR-376a-3p
- hsa-miR-376b-3p
- hsa-miR-3927-3p
- hsa-miR-4251
- hsa-miR-4281
- hsa-miR-4418
- hsa-miR-4426
- hsa-miR-4434
- hsa-miR-4446-3p
- hsa-miR-4480
- hsa-miR-4492
- hsa-miR-4498
- hsa-miR-449c-5p
- hsa-miR-4505
- hsa-miR-4516
- hsa-miR-4525
- hsa-miR-4534
- hsa-miR-4638-5p
- hsa-miR-4647
- hsa-miR-4662b
- hsa-miR-4665-5p
- hsa-miR-4676-5p
- hsa-miR-4722-5p
- hsa-miR-4723-5p
- hsa-miR-4731-5p
- hsa-miR-4768-3p
- hsa-miR-4786-3p
- hsa-miR-4802-5p
- hsa-miR-5001-5p
- hsa-miR-5010-5p
- hsa-miR-5089-5p
- hsa-miR-509-3-5p
- hsa-miR-509-5p
- hsa-miR-512-3p
- hsa-miR-519d-3p
- hsa-miR-520a-3p
- hsa-miR-520b-3p
- hsa-miR-520c-3p
- hsa-miR-520d-3p
- hsa-miR-520e-3p
- hsa-miR-520g-3p
- hsa-miR-520h
- hsa-miR-526b-3p
- hsa-miR-548aj-5p
- hsa-miR-548aw
- hsa-miR-548f-5p
- hsa-miR-548g-5p
- hsa-miR-548v
- hsa-miR-548x-5p
- hsa-miR-5589-5p
- hsa-miR-5681b
- hsa-miR-5698
- hsa-miR-5703
- hsa-miR-575
- hsa-miR-5787
- hsa-miR-586
- hsa-miR-6085
- hsa-miR-609
- hsa-miR-6124
- hsa-miR-613
- hsa-miR-619-5p
- hsa-miR-625-5p
- hsa-miR-637
- hsa-miR-6504-3p
- hsa-miR-6505-5p
- hsa-miR-6506-5p
- hsa-miR-6509-5p
- hsa-miR-651-3p
- hsa-miR-6770-5p
- hsa-miR-6814-5p
- hsa-miR-6825-5p
- hsa-miR-6831-5p
- hsa-miR-6858-3p
- hsa-miR-6870-5p
- hsa-miR-7-1-3p
- hsa-miR-7-5p
- hsa-miR-708-5p
- hsa-miR-7106-5p
- hsa-miR-7111-5p
- hsa-miR-762
- hsa-miR-765
- hsa-miR-7850-5p
- hsa-miR-8082
- hsa-miR-873-5p
- hsa-miR-9-5p
- hsa-miR-93-5p
